# positive regulation of lipid kinase activity

Organism: Homo sapiens
Source: Gene Ontology annotations
Aspect: biological process
Evidence codes: IDA direct assay

Any process that increases the frequency, rate or extent of lipid kinase activity, the catalysis of the transfer of a phosphate group, usually from ATP, to a simple or complex lipid.

Genes annotated directly (1):
- EEF1A2 (eukaryotic translation elongation factor 1 alpha 2): involved in, IDA (has input PI4KB) PMID:17088255

Identifier: GO:0090218
Parent terms: is a positive regulation of kinase activity; is a regulation of lipid kinase activity; is a positive regulation of lipid metabolic process
